# SKP1

Organism: Homo sapiens
Source: Harmonizome dataset MSigDB Cancer Gene Co-expression Modules
Set type: co-expressed gene
Association: gene-gene associations by co-expression of genes across collections of microarray samples
Measurement: gene expression by microarray or RNA-seq

S-phase kinase-associated protein 1. This gene encodes a component of SCF complexes, which are composed of this protein, cullin 1, a ring-box protein, and one member of the F-box family of proteins. This protein binds directly to the F-box motif found in F-box proteins. SCF complexes are involved in the regulated ubiquitination of specific protein substrates, which targets them for degradation by the proteosome. Specific F-box proteins recognize different target protein(s), and many specific SCF substrates have been identified including regulators of cell cycle progression and development. Studies have also characterized the protein as an RNA polymerase II elongation factor. Alternative splicing of this gene results in two transcript variants. A related pseudogene has been identified on chromosome 7. [provided by RefSeq, Jul 2008] (NCBI Entrez Gene Database, 6500)

Genes (202):
ANP32B, AP2M1, AP2S1, ARF3, ATP5F1C, ATP5MF, ATP5PD, ATP5PF, ATP6AP1, ATP6V0C, AZIN1, BAG5, BANF1, BCAP31, BTF3, BUD31, BZW1, CALM3, CANX, CBX3, CCT2, CDC123, CFDP1, CLTA, CNBP,
CNIH1, COA1, COIL, COPB1, COPE, COPS5, COX11, COX4I1, COX5A, COX6A1, COX6B1, COX6C, COX7A2L, COX7B, COX7C, CSNK2B, CTCF, CYC1, DAP, DCTN2, DDX49, DEK, DNPEP, DRG1, EBAG9,
EEF1D, EIF3C, EIF3E, EIF4A1, EIF4E2, EIF4H, ELOC, ENSA, ETFA, GABARAPL2, GDE1, GGCT, GMFB, H2AZ1, HADHB, HARS2, HAT1, HDGF, HGS, HMGN1, HNRNPA3, HNRNPAB, HNRNPC, HNRNPUL1, HSBP1,
HSP90AA1, HSPA9, ILF3, IST1, JTB, KARS1, KHDRBS1, KIF2A, KPNA2, LSM3, LSS, LYPLA1, MAD2L1BP, MAML1, MBD4, MDH1, MORF4L2, MRPL9, MTDH, MYL12B, NACA, NDUFA1, NDUFA2, NDUFA5, NDUFS1,
NDUFS3, NDUFV1, NDUFV2, NEDD8, NONO, NSDHL, PARK7, PCLAF, PDAP1, PDCD6, POLE3, PPM1G, PPP1CA, PPP1R7, PPP2R1A, PPP2R2A, PPP6C, PRMT1, PRRC2C, PSMA2, PSMA3, PSMB1, PSMB2, PSMB4, PSMC1,
PSMC2, PSMC6, PSMD7, PSMD8, PSMD9, PUF60, RAB14, RAB5A, RAC1, RAD21, RAD23A, RAD23B, RALY, RAN, RBMX, RER1, RHEB, RNF6, RPL36AL, SEC13, SEM1, SEPTIN2, SET, SF3B2, SKP1,
SLC25A3, SMARCD2, SMG7, SNRNP200, SNRPA1, SNRPE, SNRPG, SNX3, SOD1, SRP14, SRP19, SRP9, SRSF3, SRSF9, SSR2, STARD7, SUMO1, SUMO2, SUMO3, SYPL1, TAF11, TBCA, TIAL1, TLK1, TMBIM6,
TMED2, TMEM183A, TRAPPC3, TRIM28, TUG1, U2AF1, UBA1, UBA2, UBAP2L, UBE2L3, UBE2N, UBE4A, UBR5, UQCRB, UQCRFS1, URM1, UTP18, VCP, VPS52, VTI1B, WBP2, WIPI2, YME1L1, YWHAB, YWHAE,
YWHAZ, YY1

Link: http://www.broadinstitute.org/gsea/msigdb/cards/MORF_SKP1A
